Transcription factor: ZNF713 (zinc finger protein 713)
Species: Homo sapiens
Database: ChEA3 tissue library, heart
Content: genes co-expressed with the factor in samples of this tissue

Co-expressed genes (300):
AP3B2, MYO15A, LUZP2, KRT18P18, RP11-760D2.7, SHPK, ODF2L, SYTL4, IL10RA, TUNAR, UBXN2A, MAP3K8, EIF4A3, COPA, SNX6, RNF217, PPP1R12A, RAB27B, LHFPL2, TRIB2, SEPTIN7, NPIPB5, MTCO3P12, KLF13, ITGB3,
VMP1, ILF2, SLMAP, IFIT1, BLOC1S6, IGF2BP1, MELK, GNPTAB, RBPMS, RPL11, ILF3, ADCY9, BICC1, ZNF75A, EIF4A1, CCNL1, RP11-313C15.2, COX6CP18, AC007253.1, RP11-102D18.1, CTC-830E23.1, ADAD1P2, RP4-777G9.1, RP11-524L6.3, CTB-179I1.1,
MTCO3P28, RP11-740N7.3, OR51A6P, OR51F3P, RP11-14J16.1, AC002127.2, CTB-179I1.3, IGHVII-74-1, OR5K3, RP1-66C13.1, FAM8A5P, AKIRIN2P1, OR51S1, SNRPGP13, RP11-3J11.1, OR5BP1P, MRPL32P1, LL22NC03-88E1.17, CTBP2P1, NR1H5P, ELOCP23, TRBV24OR9-2, AC006130.4, RP11-111A24.2, CH17-212P11.6,
GS1-388B5.6, ELOCP32, UBA52P9, HMGN1P16, RPS3P1, OR5AM1P, RP6-14C6.3, RP11-440D17.2, UBE2Q2P4Y, UBE2Q2P5Y, RP11-659P15.2, CTC-280C13.1, RP11-232D9.4, AC002523.1, AC087392.1, RP11-93B21.1, CTD-2324A24.2, RP11-831F12.4, SOCS2P2, CCDC34P1, OR6K2, MTND1P24, MRPL57P7, XKRYP1, XKRYP2,
YPEL5P1, RP11-362A1.2, MARK2P5, RP11-643A5.1, PRPS1P1, ACTR3BP4, ATP5F1AP4, RP11-308N19.5, OR10R1P, AC093166.4, DASS-397D15.5, GPN3P1, RP11-361A21.3, OR2AP1, RP11-435I3.1, RP11-1109M24.15, SNRPGP19, RP11-576N17.6, DYNLL1P6, RP11-79J24.1, RP11-10A14.8, OR8B2, XXBAC-BPG118E17.10, SDAD1P3, RP11-9G10.1,
AF228730.5, CDY22P, REXO1L2P, RP11-421N10.1, RPS26P5, RP11-548K12.9, AC079907.1, RP1-20I3.3, RP11-103C3.2, OR52A5, CCNB1IP1P2, ARL2BPP4, OR51F1, PSMB7P1, RP11-136H13.2, ABC7-481722F1.1, OR51N1P, OR7E97P, RFC5P1, POLR3KP1, RP11-701P16.3, RBPJP5, OR6N2, RP11-313I2.10, AC136896.2,
IGLVIV-59, OR51A5P, OR52J2P, MRPS18BP1, AC091069.1, FTH1P14, RP11-232A1.2, RPL17P35, RP11-513D4.3, RP11-10E6.1, CTD-2151A2.2, RP11-386D6.3, RP11-250H24.7, MTCYBP15, AP006294.2, MCRIP2P2, TRGJP, RP11-1008M1.1, OR3A4P, RP11-428G5.4, RP1-139G21.4, OR51D1, UGT1A11P, ZNF519P2, CTC-394G3.1,
OR52E6, RP11-170L9.1, OR5M14P, RP11-130N24.2, CTC-575C13.3, RP11-69H14.9, SNX3P1Y, RP11-485O14.1, RP11-166J5.1, RP11-776A13.2, RP11-374M1.7, TRBV1, GTF3AP6, IFNWP15, CTD-2533G20.1, RP11-434D2.8, DEFB108C, USP17L12, SNRPBP1, OR1S2, USP17L21, SFTPA3P, AC006539.6, RP13-644M16.1, AC005178.1,
RP11-97F8.1, IGHV3-75, RP11-1152B5.1, BNIP3P7, OR7E130P, DEFB108A, MRPS5P3, SDR42E1P4, RP11-864G5.7, RP11-208C17.4, OR1A1, AC000362.1, RP11-147I11.1, RP6-166C19.14, RPL12P46, RP11-489M13.2, RP11-306K13.1, RP11-983G14.2, ZKSCAN7P1, AGGF1P6, RP11-1396O13.14, RP11-79C23.1, RP11-508N22.11, AC103563.3, OR10J9P,
RP11-419C19.3, CTB-113I20.1, RP11-111A24.1, TRAJ8, RBPJP7, RP11-518K17.4, ALDH7A1P4, OR10K1, RP11-439K3.4, UBE2Q2P8, TRGJ1, TRGJ2, RP11-268G12.2, RP11-738O11.12, HNRNPDLP3, RP1-21P18.1, DUTP3, RP11-1396O13.22, MTND5P34, GS1-214D18.3, MTND1P4, OR6K6, ASH2LP1, HSD17B7P1, RP1-142F18.2,
SSR1P1, RP11-63N3.2, DEFB107B, USP17L19, RP4-552O12.1, CTC-788C1.2, RP11-428G5.6, RP11-435I10.6, RP4-593A12.1, AC069157.1, FAM218BP, IGHVII-78-1, RP11-15D14.1, RP11-321E2.6, RP11-419N10.6, RP11-485B17.3, RP11-89A16.1, HIRAP1, MEF2AP1, AC139712.1, OR1L1, SNRPGP11, RP11-89C3.2, RP11-147B8.2, RPL30P9,
CTD-2272G21.1, RP3-388N15.2, CTD-2027G2.1, MTND4P3, RP11-11A5.1, AC005609.2, AC010141.4, CTD-2616J11.15, USP17L27, USP17L28, USP17L29, USP17L30, USP17L5, VN1R25P, AC010525.5, RP11-275O18.1, TRAJ25, PIGFP3, AC002069.6, OR2G2, OR7G1, MAPKAPK5P1, MTCO2P31, RP11-213L8.1, RP11-769N22.2
